Pathway: BIOCARTA_VITCB_PATHWAY
Species: Rattus norvegicus
Database: MSigDB C2, Enrichment Map gene sets
Note: members projected from human orthologs

Genes (9):
- Col4a1 (collagen type IV alpha 1 chain)
- Col4a2 (collagen type IV alpha 2 chain)
- Col4a3 (collagen type IV alpha 3 chain)
- Col4a5 (collagen type IV alpha 5 chain)
- P4hb (prolyl 4-hydroxylase subunit beta)
- Slc23a1 (solute carrier family 23 member 1)
- Slc23a2 (solute carrier family 23 member 2)
- Slc2a1 (solute carrier family 2 member 1)
- Slc2a3 (solute carrier family 2 member 3)
